Organism: Xenopus tropicalis
Source: Gene Ontology annotations
Aspect: biological process
Evidence codes: IEA electronic annotation

Genes annotated directly (1):
- cxcl16 (C-X-C motif chemokine ligand 16): acts upstream of or within, IEA

Further genes annotated to more specific terms (9):
commd7, chuk, ikbkb, traf2, tnfrsf11a, nsmaf, traf1, traf3, zfp36l2

GO term: response to tumor necrosis factor
Any process that results in a change in state or activity of a cell or an organism (in terms of movement, secretion, enzyme production, gene expression, etc.) as a result of a tumor necrosis factor stimulus.
Identifier: GO:0034612
Synonyms: response to TNF
Parent terms: is a response to cytokine
Child terms with annotated genes: cellular response to tumor necrosis factor (9)
